Organism: Homo sapiens
Source: DisGeNET, curated associations
Class: Disease or Syndrome

Associated genes (13):
- HLA-DPB1 (major histocompatibility complex, class II, DP beta 1): score 0.42; CTD; 1 papers
- TBX21 (T-box transcription factor 21): score 0.41; CTD; 1 papers
- PTGER2 (prostaglandin E receptor 2): score 0.40; CTD; 1 papers
- LTC4S (leukotriene C4 synthase): score 0.34; CTD; 4 papers
- TBXA2R (thromboxane A2 receptor): score 0.31; CTD; 2 papers
- POSTN (periostin): score 0.31; CTD; 1 papers
- CYSLTR1 (cysteinyl leukotriene receptor 1): score 0.31; CTD; 3 papers
- CYSLTR2 (cysteinyl leukotriene receptor 2): score 0.31; CTD; 2 papers
- CCR3 (C-C motif chemokine receptor 3): score 0.30; CTD; 1 papers
- MS4A2 (membrane spanning 4-domains A2): score 0.30; CTD; 1 papers
- PTGIR (prostaglandin I2 receptor): score 0.30; CTD; 1 papers
- PTGS2 (prostaglandin-endoperoxide synthase 2): score 0.30; CTD; 2 papers
- PTGDR2 (prostaglandin D2 receptor 2): score 0.30; CTD; 1 papers

Disease: Asthma, Aspirin-Induced
UMLS: C1319853
